GO term: positive regulation of antifungal innate immune response
Species: Macaca mulatta
Database: Gene Ontology annotations
Description: Any process that activates or increases the frequency, rate or extent of an antifungal innate immune response.
Identifier: GO:1905036
Synonyms: up regulation of antifungal innate immune response; up-regulation of antifungal innate immune response; upregulation of antifungal innate immune response
Parent terms: is a positive regulation of innate immune response; is a regulation of antifungal innate immune response
Regulates: positively regulates antifungal innate immune response
Aspect: biological process
Evidence codes: IEA electronic annotation

Genes annotated directly (2):
- SPI1 (Spi-1 proto-oncogene): involved in, IEA
- TRIM62 (tripartite motif containing 62): involved in, IEA
